# GO0044294 dendritic growth cone

Organism: Mus musculus
Source: miEAA, miRWalk GO mature

microRNAs (9):
- mmu-miR-125b-5p
- mmu-miR-9-5p
- mmu-miR-190a-5p
- mmu-miR-425-5p
- mmu-miR-466h-5p
- mmu-miR-181a-5p
- mmu-miR-758-3p
- mmu-miR-324-5p
- mmu-miR-326-3p
